Organism: Mus musculus
Source: Mouse Genome Informatics, Mammalian Phenotype annotations of single-gene genotypes

Genes whose perturbation gives this phenotype (12):
- Gtf2i (general transcription factor II I): Gtf2i<Gt(XE029)Byg>/Gtf2i<Gt(XE029)Byg> PMID:19109438
- Tdg (thymine DNA glycosylase): Tdg<tm1.1Abc>/Tdg<tm1.1Abc> PMID:21722948
- Foxo1 (forkhead box O1): Foxo1<tm1Tf>/Foxo1<tm1Tf> PMID:15184386
- Gata3 (GATA binding protein 3): Gata3<tm1Gsv>/Gata3<tm1Gsv> PMID:18955134
- Aldh1a2 (aldehyde dehydrogenase family 1, subfamily A2): Aldh1a2<tm1Dll>/Aldh1a2<tm1Ipc> PMID:12563036
- Gtf2ird1 (general transcription factor II I repeat domain-containing 1): Gtf2ird1<Gt(XE465)Byg>/Gtf2ird1<Gt(XE465)Byg> PMID:19109438
- Mecom (MDS1 and EVI1 complex locus): Mecom<tm1Mmor>/Mecom<tm1Mmor> PMID:9256345
- Hand2 (heart and neural crest derivatives expressed 2): Hand2<tm1Dsr>/Hand2<tm1Dsr> PMID:9671575
- Vegfa (vascular endothelial growth factor A): Vegfa<tm4Pec>/Vegfa<tm4Pec> PMID:12539040
- Gng5 (G protein subunit gamma 5): Gng5<tm1.1Rbs>/Gng5<tm1.1Rbs> PMID:24599258
- Hfm (hemifacial microsomia-associated locus): Hfm/Hfm<+> PMID:2031565
- Setd2 (SET domain containing 2): Setd2<tm1Zhch>/Setd2<tm1Zhch> PMID:20133625

Further genes annotated to more specific terms (7):
Baz1b, Fgfr1, Med23, Mycn, Stk11, Tbx1, Tcof1

Phenotype: pharyngeal arch hypoplasia
decrease in the number of normal cells in normal arrangement in the pharyngeal arches, typically resulting in decreased size
Identifier: MP:0003873
Synonyms: branchial arch hypoplasia; hypoplastic branchial arches
Parent terms: is a small pharyngeal arch
Child terms with annotated genes: first pharyngeal arch hypoplasia (4); second pharyngeal arch hypoplasia (2); fourth pharyngeal arch hypoplasia (2)
